Organism: Homo sapiens
Source: MSigDB 2026.2.Hs, WikiPathways

Members (7):
- CASP1 (caspase 1)
- IL1B (interleukin 1 beta)
- NFKB1 (nuclear factor kappa B subunit 1)
- NLRP3 (NLR family pyrin domain containing 3)
- PYCARD (PYD and CARD domain containing)
- RELA (RELA proto-oncogene, NF-kB subunit)
- TRAF3 (TNF receptor associated factor 3)

Set: WP_ACTIVATION_OF_NLRP3_INFLAMMASOME_BY_SARS_COV_2
Activation of NLRP3 inflammasome by SARS CoV 2
Exact source: WP4876
